# pheochromocytoma/paraganglioma syndrome 4

Organism: Drosophila melanogaster
Source: Alliance of Genome Resources disease annotations
Evidence codes: IEA electronic annotation

A paraganglioma characterized by the development of neuroendocrine tumors, usually in adulthood that has material_basis_in heterozygous mutation in the SDHB gene, which encodes the iron sulfur subunit of succinate dehydrogenase, on chromosome 1p36.

Associated genes (2):
- SdhB (Succinate dehydrogenase, subunit B (iron-sulfur)): implicated via orthology, IEA based on SDHB (Hsa)
- SdhBL (Succinate dehydrogenase, subunit B (iron-sulfur)-like): implicated via orthology, IEA based on SDHB (Hsa)

Identifier: DOID:0061219
Synonyms: carotid body tumors and multiple extraadrenal pheochromocytomas; familial extraadrenal pheochromocytoma; MULTIPLE HEAD AND NECK PARAGANGLIOMAS; Paragangliomas 4; PARAGANGLIOMAS, HEREDITARY EXTRAADRENAL; PGL4
Parent terms: is a Hereditary Paraganglioma-Pheochromocytoma Syndromes
